Organism: Homo sapiens
Source: Enrichr library Rummagene kinases
Set type: gene sets mined from supplementary tables of open-access papers
Resource: https://rummagene.com/

Genes (714):
ZPBP, CAPRIN1, RSRP1, ZKSCAN8, TAS2R33, CAMK1, CNOT1, RNF168, TMEM183A, SLC35G4, PHF8, POGK, AKR1C3, GTF2H3, GADD45GIP1, CTNND1, CD46, AGO1, HIPK3, DPP7, YES1, ZBTB11, CAMKMT, RPS3, ERC1,
FAM90A26, SZT2, CPT2, TXN2, NUDT5, OCIAD1, TAS2R30, SENP1, MROH8, ABL1, FAM90A16, SMC1A, GRPEL1, SLC30A1, MRPS9, USP9Y, NEU3, APOOL, BEND5, RALGPS2, TRRAP, PIGY, KCNK1, TRMT10C, SCAF11,
TGFBRAP1, EXOC6B, RPL36AL, EIF1AX, FREM2, OTUD4, RAPGEF2, KRTAP5-7, ZNF217, RAMP3, ZBTB33, EXOSC9, HCST, SLC35G6, ISCU, PRRC2C, ESRP1, SNX29P2, LAMTOR2, MBNL3, MED1, CLEC3B, ADIPOR1, MED12, BOD1L1,
POLR3H, FGFR1OP2, SRGAP1, AHR, HIPK1, PPP4R1, PAWR, CA5B, ZBTB39, EPS8, WDR72, EIF3F, NDUFB3, EXOSC1, SETX, NDUFA11, LEPROT, HSFY2, FAM90A22, FAM174C, SEC24B, ZNF12, CCS, STAG2, BRWD3,
TRIP6, TBL1X, PDXP, FRYL, HSFY1, ASXL2, TCEANC, RPS15A, TJP1, GPR173, TAF1, STAG1, NME2P1, EFNB2, ZNF827, MAPK8, RBM27, CD55, ZDHHC9, GRM6, POMC, TP53I13, CAST, PHLPP2, KRTAP2-4,
MDGA2, HIVEP1, RPL12, UBA52, AAR2, UTP25, EVL, ANKRD9, FAM90A24, LIPH, COMMD1, CREBRF, KHDC4, TSPAN7, LATS1, ITGA2, ATF2, RPL36A, INPP4B, H3C13, RSPRY1, TUT4, TCHP, ATP5F1C, MRM3,
UBA1, ABHD14A, ERO1A, RAD54L2, NCOA2, ATP6V0E2, DIPK1B, MAP3K2, ATP5F1D, ALMS1, FAAP20, ATF7IP, CGN, KMT2A, ATP11B, TPT1, DOCK5, INAVA, MYO9A, KDM5C, OR1L8, RPS27A, HUWE1, HEMK2, FAM90A1,
USHBP1, FAT1, GNG7, TRIM3, EBPL, PRKAR2A, MRPS18A, FGD6, MET, ZNF791, EEF1B2, BROX, TPT1P8, AKR1C4, RNF2, EEF2KMT, GLRX2, PCDHGA8, ARHGAP32, RPL13, MED14, FLG2, EIF3M, SPATA21, ZSCAN25,
FAM90A9, YOD1, SLC25A42, TIPIN, DAZ1, SMDT1, F11R, RBL1, SLK, ZC3H11A, USP42, GSTA5, SLC25A24, GTF2A1, DEFB1, MAPK6, ELK1, H2BC13, NF1, TAS2R19, SYTL4, SMG1, MIS18BP1, DHRS4, KLHL22,
GPX3, CCDC60, ADI1, PPP4R2, LCT, SUGT1, EIF3C, SLC61A1, TRAPPC2, ATP5PO, YWHAZ, AHCTF1, B3GNT5, RBBP6, ZSWIM7, IMP4, PCDH11Y, ZFX, RAMP2, BCAS2, DAZ3, ATRX, TMOD3, DDIT3, RLIM,
CAMSAP2, FAM90A5, CNOT6L, SON, DNM1L, TET3, GABARAP, RPL27, RFX3, SPTY2D1, PRRC2B, NCOR1, SLC35G5, SEC11C, KRAS, PGK2, SH2D3C, MCM9, USP12, UPK1B, FAM90A15, CCDC186, SINHCAF, CCM2L, XPA,
PIAS3, NPM3, PHC3, FAM90A20, ACAT1, JMJD1C, COQ10A, UBXN7, DESI2, SYAP1, COX7C, AMELY, NPAT, RPS12, CDC73, TMEM126B, UBQLN2, GTF3A, CAND1, FAM90A13, FAM90A18, RPS6KA3, REL, CEP97, FAM90A27P,
RAPGEF1, BTBD10, H3C14, SRY, LYRM4, EIF1AY, RPGR, NIPAL2, GSTA3, KANK3, PUDP, ATPAF2, HSPA1A, BIRC6, CD320, UBAP2L, CHM, GAN, PLAGL2, SMCR8, SLC35G3, IRF6, TRIAP1, ZXDA, MRPL41,
GPAT2, RPS29, FAM90A8, XRCC6, ATP5PB, RPL27A, KRT18, WDR26, TANC1, RNF10, KAT6A, ADNP, STAU1, AVL9, CCAR1, ZC3H13, RBBP5, KRTAP5-2, STRN, MBD6, PPP1R7, MPI, GEMIN8, SLC25A40, ATP5F1A,
ZNF354B, RASIP1, VPS13B, TAF1A, BRAF, NPAS2, SLC25A11, SLIRP, DHRS4L2, FAM217B, LNPEP, FEN1, ZRSR2P1, NLE1, RSBN1L, TPR, CTNNA1, EGFL7, RANBP2, LLPH, ACTL6A, EIF2S3B, FAM90A23, SLC30A6, TUFT1,
SNX29, PRKCI, TP53BP2, NLGN4Y, TAS2R20, FAM90A10, KIF2A, BBX, NUP155, FAM184A, NHLRC2, HEATR1, CBFA2T2, TIMM22, ISG20L2, GTF2F2, CELF1, CD81, DIAPH1, TMEM183BP, KIF14, FAM86B2, NACA, MRPL34, ZNF281,
CCNT1, NCOA3, SPEN, LMO7, RIF1, SMARCA5, RNF135, DDX3X, CHML, LSM1, GSTA1, KLHL35, OR6F1, CERS4, TEAD4, RBM41, LAMB3, PRDX5, CDC42BPA, MYOF, RNF4, ANAPC1, PACSIN1, WNT6, AASDH,
TMED4, CXCL17, AKR1C2, PARP4, PIGW, KRTAP2-1, TAS2R36, CAPN2, LARP7, EIF3CL, RIOK3, NUDT2, HACD2, PARD6A, DENND1B, LYRM9, SHPRH, PEX1, EIF2S3, ZP3, CPSF6, MS4A14, TAS2R46, DAZ4, HMGN2,
PTPN12, TMF1, TAS2R43, CCDC43, ROCK2, YIF1A, VIRMA, COX8A, ATXN2L, RC3H2, PGPEP1L, INTS10, KDM6A, DDI2, ITPA, ADORA2A, PCDH11X, LCOR, TMSB4X, OFD1, DAZL, RNMT, CARNMT1, KRTAP2-2, RNF167,
DHX36, CD2AP, RPS18, KDM6B, LRRC41, PTPN14, GIMAP5, RNF181, NSMCE1, CCDC28A, ETV3, ADSS2, RBAK, RPLP0P6, KLF3, HDAC6, TBL1Y, FUNDC1, CFDP1, TRIM44, TAS2R45, YY1AP1, XRN1, ACBD3, SMURF1,
FAM90A7, TIMM9, EYA3, STT3B, ZNF641, TAS2R31, PSMD11, MTHFR, IMPG1, NUP160, ICE1, VBP1, KRT82, TTBK2, ZNF609, SOX4, TET1, REEP3, ZFC3H1, NIPBL, GSTO2, POMK, RPS24, ZNF148, CDIP1,
RPS4X, RPL31, BRD4, THOC2, UBR5, PRKDC, HTT, SBNO1, KRTAP5-10, SLC25A17, KRTAP2-3, NDUFB5, LMO2, RPL36, CLU, RPL37A, IREB2, TTN, MTLN, USP9X, MOCS3, IL6ST, ZNF428, STARD3NL, CHORDC1,
MARF1, NME1-NME2, CENPF, GATB, SKIL, MRPS5, POLR2B, UTY, HIRIP3, RAPH1, FAM90A19, TAF2, BAZ1B, TAAR1, NDUFS8, GTF3C4, MAL2, LYSMD1, CHCHD5, TBC1D14, RNF169, PHF3, GSTA2, SP1, NME2,
S100A13, PRADC1, AKR1C1, KDM5D, ZNF358, DDX3Y, RAPGEF6, DDX46, FAM90A14, DDX43, RAB39B, FAM90A17, RTN4IP1, RPL22L1, SLC38A11, RPL37AP8, MICAL2, ZZEF1, PLPP1, GON4L, POLDIP2, FMN1, PKIG, FAM228A, DAZ2,
CEP350, RNF111, ERCC6L2, CDK12, RANGRF, RBM12, WAC, PATL1, GPATCH11, PAFAH1B2, GPATCH2, PIN1, UHMK1, TSPAN33, PIK3R4, CYB5D2, FAM90A12, TMC7, ZNF623, UBR2, SPESP1, GNA12, DPP8, KLHL11, OTUD7B,
ZDHHC5, HIC2, TASOR, RPLP0, MNT, ELF4, ANKRD17, IGSF9, HMGN3, ZRSR2, N4BP2, CHRNA4, WDR88, COPA, PYROXD1, LAMC2, AMELX, TTC1, DYNC2I1, MTCL2, GALNT3, ITPR3, SLC44A1, MED31, CDKL5,
DDX28, TXLNG, RPP25, IARS2, TAF1L, TAOK1, TMEM88, CDH13, CTCF, RAI1, EIF4EBP3, FAM86B1, EMSY, USF3, MTMR3, METTL5, RPL35A, STIM1, RTRAF, ZNF703, ATXN1L, FOXJ2, IPMK, MRPL9, SMC3,
PTPN1, SMG7, TDRD12, TAS2R50, MAN2A1, CPLX4, FAM90A2P, RSF1, DLGAP3, RPS13, NOPCHAP1, PBRM1, AURKAIP1, AQP3, TMEM126A, PRKAB2, ADAT1, NLGN4X, SDSL, MAML2, BLZF1, FBXO28, PEX13, AFMID, VTI1B,
ZXDB, ASAP2, RPS25, QSER1, ZDHHC20, GKAP1, JRKL, VCPIP1, H3C15, DHRS4L1, NR2C2AP, PIK3CA, ZC3H11B, REST

Gene set: PMC9043291-Table2.XLSX-Sheet1-WNK1 WNK1
Study: PMC9043291
